Gene set: PMC3307061-onc2011301x21.xls-gene sets-Lim Luminal Progenitor Vs Mature Luminal Down
Species: Homo sapiens
Database: Enrichr library Rummagene signatures
Study: PMC3307061
Set type: gene sets mined from supplementary tables of open-access papers
Resource: https://rummagene.com/

Labelled down (118):
- ABHD14B (abhydrolase domain containing 14B)
- AK2 (adenylate kinase 2)
- ARHGAP26 (Rho GTPase activating protein 26)
- ARSB (arylsulfatase B)
- ASF1A (anti-silencing function 1A histone chaperone)
- ATP5MJ (ATP synthase membrane subunit j)
- ATP6V0A4 (ATPase H+ transporting V0 subunit a4)
- BCL11A (BCL11 transcription factor A)
- BLMH (bleomycin hydrolase)
- CACNB2 (calcium voltage-gated channel auxiliary subunit beta 2)
- CAD (carbamoyl-phosphate synthetase 2, aspartate transcarbamylase, and dihydroorotase)
- CCT4 (chaperonin containing TCP1 subunit 4)
- CDC25A (cell division cycle 25A)
- CDIN1 (CDAN1 interacting nuclease 1)
- CEP112 (centrosomal protein 112)
- CEPT1 (choline/ethanolamine phosphotransferase 1)
- CHAF1B (chromatin assembly factor 1 subunit B)
- CHD1L (chromodomain helicase DNA binding protein 1 like)
- CHST9 (carbohydrate sulfotransferase 9)
- CLTRN (collectrin, amino acid transport regulator)
- CNTNAP3 (contactin associated protein family member 3)
- CNTNAP3B (contactin associated protein family member 3B)
- CNTNAP3C (contactin associated protein family member 3C)
- CPNE7 (copine 7)
- CREG1 (cellular repressor of E1A stimulated genes 1)
- CTSB (cathepsin B)
- CYP2U1 (cytochrome P450 family 2 subfamily U member 1)
- DENND11 (DENN domain containing 11)
- DIPK2A (divergent protein kinase domain 2A)
- DMD (dystrophin)
- DOCK7 (dedicator of cytokinesis 7)
- DOK5 (docking protein 5)
- DPP4 (dipeptidyl peptidase 4)
- DSG2 (desmoglein 2)
- EBPL (EBP like)
- EDC3 (enhancer of mRNA decapping 3)
- EGFR (epidermal growth factor receptor)
- ENTPD2 (ectonucleoside triphosphate diphosphohydrolase 2)
- ENTREP1 (endosomal transmembrane epsin interactor 1)
- FZD3 (frizzled class receptor 3)
- GPHN (gephyrin)
- GTSE1 (G2 and S-phase expressed 1)
- HDAC9 (histone deacetylase 9)
- HNRNPDL (heterogeneous nuclear ribonucleoprotein D like)
- HR (HR lysine demethylase and nuclear receptor corepressor)
- HRK (harakiri, BCL2 interacting protein)
- HUWE1 (HECT, UBA and WWE domain containing E3 ubiquitin protein ligase 1)
- ICAM2 (intercellular adhesion molecule 2)
- IRX1 (iroquois homeobox 1)
- L3HYPDH (trans-L-3-hydroxyproline dehydratase)
- LARS2 (leucyl-tRNA synthetase 2, mitochondrial)
- LETMD1 (LETM1 domain containing 1)
- LRATD2 (LRAT domain containing 2)
- LRFN4 (leucine rich repeat and fibronectin type III domain containing 4)
- LRPPRC (leucine rich pentatricopeptide repeat containing)
- LTA4H (leukotriene A4 hydrolase)
- MBP (myelin basic protein)
- MCTP2 (multiple C2 and transmembrane domain containing 2)
- MED24 (mediator complex subunit 24)
- METTL25 (methyltransferase like 25)
- MFAP3L (microfibril associated protein 3 like)
- MIS18BP1 (MIS18 binding protein 1)
- MMP7 (matrix metallopeptidase 7)
- MRPL11 (mitochondrial ribosomal protein L11)
- MRPL45 (mitochondrial ribosomal protein L45)
- MTHFD1L (methylenetetrahydrofolate dehydrogenase (NADP+ dependent) 1 like)
- MTMR2 (myotubularin related protein 2)
- NAP1L1 (nucleosome assembly protein 1 like 1)
- NEURL2 (neuralized E3 ubiquitin protein ligase 2)
- NOA1 (nitric oxide associated 1)
- NPAS2 (neuronal PAS domain protein 2)
- NR1H3 (nuclear receptor subfamily 1 group H member 3)
- OLFM1 (olfactomedin 1)
- OR1S1 (olfactory receptor family 1 subfamily S member 1)
- OR1S2 (olfactory receptor family 1 subfamily S member 2)
- OSMR (oncostatin M receptor)
- OXGR1 (oxoglutarate receptor 1)
- PAFAH1B1 (platelet activating factor acetylhydrolase 1b regulatory subunit 1)
- PHB2 (prohibitin 2)
- PKD2 (polycystin 2, transient receptor potential cation channel)
- PLA2R1 (phospholipase A2 receptor 1)
- PPM1F (protein phosphatase, Mg2+/Mn2+ dependent 1F)
- PRELID1 (PRELI domain containing 1)
- PTGFRN (prostaglandin F2 receptor inhibitor)
- PYGB (glycogen phosphorylase B)
- RAB40A (RAB40A, member RAS oncogene family)
- RAB40AL (RAB40A like)
- RAB40B (RAB40B, member RAS oncogene family)
- REXO2 (RNA exonuclease 2)
- RFXAP (regulatory factor X associated protein)
- RHBDF2 (rhomboid 5 homolog 2)
- RIOX2 (ribosomal oxygenase 2)
- RP1L1 (RP1 like 1)
- RRAGD (Ras related GTP binding D)
- SERPINH1 (serpin family H member 1)
- SLC26A9 (solute carrier family 26 member 9)
- SLC30A5 (solute carrier family 30 member 5)
- SLC39A12 (solute carrier family 39 member 12)
- SLC5A6 (solute carrier family 5 member 6)
- SLC6A15 (solute carrier family 6 member 15)
- SLCO1A2 (solute carrier organic anion transporter family member 1A2)
- SNAP25 (synaptosome associated protein 25)
- SOD2 (superoxide dismutase 2)
- SORBS1 (sorbin and SH3 domain containing 1)
- SPOCD1 (SPOC domain containing 1)
- STX12 (syntaxin 12)
- TFAP2C (transcription factor AP-2 gamma)
- TIGD2 (tigger transposable element derived 2)
- TMEM18 (transmembrane protein 18)
- TNFRSF11A (TNF receptor superfamily member 11a)
- TOP1MT (DNA topoisomerase I mitochondrial)
- TOP3B (DNA topoisomerase III beta)
- TP53 (tumor protein p53)
- TRAP1 (TNF receptor associated protein 1)
- TSEN15 (tRNA splicing endonuclease subunit 15)
- UGP2 (UDP-glucose pyrophosphorylase 2)
- UTP20 (UTP20 small subunit processome component)
- ZSCAN20 (zinc finger and SCAN domain containing 20)
